Organism: Mus musculus
Source: Rat Genome Database disease ontology annotations
Evidence codes: IAGP association of genotype and phenotype; ISO sequence orthology

Genes annotated directly (1):
- Scn3b (sodium channel, voltage-gated, type III, beta): IAGP from MouseDO; ISO from CTD; ISO from OMIM; 1 more

Disease: Brugada syndrome 7
A Brugada syndrome that has material basis in heterozygous mutation in the SCN3B gene on chromosome 11q24.
Identifier: DOID:0110224
Synonyms: BRGDA7; SCN3B-RELATED CONDITION
Parent terms: is a Brugada syndrome; is a familial atrial fibrillation; is a autosomal dominant disease
